Organism: Canis lupus familiaris
Source: Gene Ontology annotations
Aspect: biological process
Evidence codes: IEA electronic annotation

Genes annotated directly (2):
- HMGB1 (high mobility group box 1): involved in, IEA
- THRA (thyroid hormone receptor alpha): involved in, IEA

GO term: negative regulation of RNA polymerase II transcription preinitiation complex assembly
Any process that stops, prevents, or reduces the frequency, rate or extent of RNA polymerase II transcriptional preinitiation complex assembly.
Identifier: GO:0017055
Synonyms: down regulation of RNA polymerase II transcriptional preinitiation complex assembly; down-regulation of RNA polymerase II transcriptional preinitiation complex assembly; downregulation of RNA polymerase II transcriptional preinitiation complex assembly; negative regulation of RNA polymerase II transcriptional pre-initiation complex assembly; negative regulation of RNA polymerase II transcriptional pre-initiation complex biosynthesis; negative regulation of RNA polymerase II transcriptional preinitiation complex assembly
Parent terms: is a negative regulation of protein-containing complex assembly; is a regulation of RNA polymerase II transcription preinitiation complex assembly; is a negative regulation of transcription initiation by RNA polymerase II
Regulates: negatively regulates RNA polymerase II preinitiation complex assembly
